# abnormal arcuate nucleus of hypothalamus morphology

Organism: Mus musculus
Source: Mouse Genome Informatics, Mammalian Phenotype annotations of single-gene genotypes

any structural anomaly of the aggregation of neurons in the mediobasal hypothalamus, adjacent to the third ventricle and the median eminence

Genes whose perturbation gives this phenotype (1):
- Gpr101 (G protein-coupled receptor 101): Gpr101<em7036Tac>/Y

Identifier: MP:0020873
Synonyms: abnormal ArcH morphology; abnormal arcuate hypothalamic nucleus morphology; abnormal arcuate periventricular nucleus morphology; abnormal infundibular hypothalamic nucleus morphology; abnormal infundibular nucleus morphology; abnormal nucleus infundibularis morphology
Parent terms: is a abnormal hypothalamic nucleus morphology
